microRNA set: L-arginine transmembrane transporter activity (GO:0061459)
Species: Mus musculus
Database: miEAA, GO Annotations indirect mature

microRNAs (42):
mmu-let-7b-5p, mmu-miR-122-5p, mmu-miR-124-3p, mmu-miR-129-1-3p, mmu-miR-129-2-3p, mmu-miR-146a-5p, mmu-miR-146b-5p, mmu-miR-149-5p, mmu-miR-17-5p, mmu-miR-1896, mmu-miR-24-3p, mmu-miR-26a-5p, mmu-miR-26b-5p, mmu-miR-28b, mmu-miR-28c, mmu-miR-296-5p, mmu-miR-301b-3p, mmu-miR-3064-5p, mmu-miR-3082-5p, mmu-miR-3085-3p, mmu-miR-30e-5p, mmu-miR-3102-3p, mmu-miR-3110-3p, mmu-miR-340-5p, mmu-miR-3470a,
mmu-miR-425-5p, mmu-miR-466d-5p, mmu-miR-466f-3p, mmu-miR-466i-5p, mmu-miR-466k, mmu-miR-466l-5p, mmu-miR-466m-3p, mmu-miR-466o-3p, mmu-miR-466q, mmu-miR-467f, mmu-miR-488-5p, mmu-miR-489-3p, mmu-miR-509-5p, mmu-miR-5101, mmu-miR-5133, mmu-miR-669c-3p, mmu-miR-878-3p
